Relations of Homo sapiens TLNRD1 in curated interaction databases, through Pathway Commons

TLNRD1 interacts with CCL15 (BioGRID) [PMID 33961781]; CCM2 (IntAct/BioGRID) [PMID 32296183, 33961781]; ELAVL1 (BioGRID) [PMID 19322201]; ITGB1BP1 (BioGRID) [PMID 33961781]; KRIT1 (BioGRID) [PMID 33961781]; LRP6 (HPRD) [PMID 16989816]; PICK1 (IntAct/BioGRID) [PMID 32296183]; PLA2G5 (BioGRID) [PMID 33961781]; SH2B2 (IntAct/BioGRID) [PMID 32296183]; TNIP2 (BioGRID) [PMID 27609421]; TOP3B (BioGRID) [PMID 35748872].